Compound: SOMATOSTATIN
Organism: Homo sapiens
Source: Probes & Drugs

Targets (5):
- SSTR1 (somatostatin receptor 1): biochemical pActivity 9.12
- SSTR4 (somatostatin receptor 4): biochemical pActivity 8.9
- SSTR2 (somatostatin receptor 2): biochemical pActivity 10.05
- SSTR5 (somatostatin receptor 5): biochemical pActivity 9.5
- SSTR3 (somatostatin receptor 3): biochemical pActivity 9.49
